PMC2742312-1479-7364-3-3-221-S3.PDF-140-EMX2 EMX2
Homo sapiens, Enrichr library Rummagene transcription factors

Study: PMC2742312
Set type: gene sets mined from supplementary tables of open-access papers
Resource: https://rummagene.com/

Genes (15):
DENND10 WDR11 NSMCE4A SEC23IP RGS10 SFXN4 INPP5F PRDX3 GRK5 DENND10P1 EIF3A TACC2 BAG3 NANOS1 FGFR2
